Compound: PD229510
Species: Homo sapiens
Database: Probes & Drugs

Targets (15):
- ALOX12 (arachidonate 12-lipoxygenase, 12S type): biochemical pActivity 4.8
- CYP1A2 (cytochrome P450 family 1 subfamily A member 2): biochemical pActivity 5.85
- CYP2C19 (cytochrome P450 family 2 subfamily C member 19): biochemical pActivity 5.95
- CYP2C9 (cytochrome P450 family 2 subfamily C member 9): biochemical pActivity 5.75
- CYP3A4 (cytochrome P450 family 3 subfamily A member 4): biochemical pActivity 4.65
- FTL (ferritin light chain): biochemical pActivity 4.45
- GAA (alpha glucosidase): biochemical pActivity 4.25
- HSP90AA1 (heat shock protein 90 alpha family class A member 1): biochemical pActivity 4.81
- HTT (huntingtin): biochemical pActivity 4.8
- KMT2A (lysine methyltransferase 2A): biochemical pActivity 4.9
- L3MBTL1 (L3MBTL histone methyl-lysine binding protein 1): biochemical pActivity 4.45
- LMNA (lamin A/C): biochemical pActivity 4.45
- MAPT (microtubule associated protein tau): biochemical pActivity 5.25
- MEN1 (menin 1): biochemical pActivity 4.9
- RORC (RAR related orphan receptor C): biochemical pActivity 5.7
